Organism: Arabidopsis thaliana
Source: AGRIS AtRegNet (part 2 of 2)

DAP-seq targets, PMID 27203113, continued:
MYB117, AT1G80230, AT1G11800, DIM1B, MYB19, AT3G50895, HAI1, MIR168b, AT1G06210, REM1, AT3G11150, NPR4, PQL3, NAGK, AT4G32640, AT3G58060, AT4G29415, AT5G57790, TAPX, RLP50, AT2G43240, AT1G13755, UMAMIT11, LSH4, AT4G32100,
PDIL1-1, AT2G40120, ATL4, CCR2, AT1G33170, SPIK, AT2G19806, LCR32, BLI, AT5G52410, PP2-A15, CYP78A6, DDB1B, NKS1, AT1G23710, KNAT7, AT4G39952, ML4, WOX13, MYB59, AT3G03160, AT5G03285, AT5G59020, ROC1, sks13,
AT3G16851, NIT3, MAD2, TPPH, AT1G67750, AGP4, GPT, FHL, AT5G56367, AT5G23170, PMD2, TRFL5, AT1G31780, MIPS1, TET14, AT1G55690, AT2G21510, AT2G01580, AT2G32415, ILL3, AT4G39404, SLO2, AT4G34420, AT2G36950, CSLG1,
AT2G45695, AT3G14330, AT3G42090, XRCC2, AT5G50220, VIM5, GA20OX1, AT4G03200, TUA2, SEH1H, AT5G22620, AT2G37820, GEX3, CYP86A2, FIB, AT2G17940, AT1G59630, EIF3B-2, RGL1, AT2G47350, AT1G20990, SAR1B, AT5G61190, AT3G59765, YLS8,
PYL3, AT2G05115, GLYI7, OEP6, UGT73B5, AT5G02420, AT1G69450, ARL2, ERD1, BGAL1, AIG1, AT4G29420, DUF6, AT5G41835, AT2G24592, AT2G18193, AT1G52220, RLK, AT4G33080, AT3G27590, TPR15, MEE18, LNG1, AT4G29200, AT1G07280,
AT1G05310, BBX30, AT5G06560, AT3G62640, SLT1, AT5G53030, AT1G48800, AT3G42725, AT2G47660, AT5G44540, AT3G57470, ERF14, IPMI2, AT5G34841, AT1G52140, AT1G51540, VPS60.2, AT1G56460, AT5G38030, KEA2, AT4G21930, AT1G78210, XRN3, GDPD3, AT5G40590,
AT4G27900, AT1G32650, ABCG43, JR1, AOC2, APRL4, ERA1, AT5G41170, AtSec20, AT5G02021, AT1G60290, AT4G08090, AT1G75760, AT1G30660, Hrd1B, AT2G31390, AT3G18870, ACS7, AT2G45685, AT2G37580, AT5G37950, GPX5, XTH17, AT2G03630, AT4G21926,
AT3G48185, MTHFR2, PUM22, AT1G01240, AT4G15710, AT5G33330, LHCA3, AT1G36510, SPP, SEC3B, PIN6, AT5G03490, ADF5, AT4G27120, MAPKKK13, SWEET4, CID11, AT3G50340, AT4G37700, WRKY12, AT1G69330, AT5G60270, MYB47, AT1G77700, AT3G26510,
PRK3, HB6, FMO GS-OX4, AT4G35240, PYL5, RTFL6, AT3G47380, AT5G38200, AT1G68360, UGP1, AT3G03341, CYP83A1, AT2G25450, AGF1, AT1G50050, BBX27, GTE8, PUB9, AT5G47225, AT1G23240, COL3, LOX1, AT5G24750, AT2G38304, AT4G08949,
AT1G22067, AT2G41830, AT1G04540, PP2-B11, AT2G14510, AT3G24216, AT1G11185, AT4G23820, AT1G77030, AT5G49280, IDH-IV, AT3G21600, NIA1, TTL4, BLH6, AT3G30520, AT1G14240, AT5G10990, AT5G57060, AT1G80130, AT3G52230, WRKY8, AT1G01390, AT4G09630, PRK,
AT5G46295, CAK4, AT2G45360, CYP709B2, AT5G20790, ATCHX13, LACS7, AT1G32690, AT5G49138, OPT4, AT3G53950, AT1G26795, FAC1, AT2G19180, TCP9, LBD41, AT4G25620, CYP710A2, AT2G21640, LBD40, AT3G14870, HCF106, AT3G06390, AT5G19970, AT3G32047,
LCD1, MYB78, AT2G19930, HRB1, AT1G64142, NDPK3, emb1692, AT2G41225, TCP2, AT1G07470, AT5G17980, AT1G04290, AT2G30480, TPR1, GATA29, AT4G18670, AT5G55970, AT4G14096, AT1G30260, AT1G67856, AT1G30050, ISA1, PNG1, AT1G50020, AT5G27043,
ATGSTF13, SUVR4, AT2G01023, SDF2, AT5G51890, CB5-D, IAA18, PSBTN, AT4G39240, PDE337, MRLK, AT4G19730, PLDEPSILON, AT4G04200, ARP8, CH1, AT5G42010, AT2G35820, RKD4, AT1G65110, AT4G23910, AT1G31710, AT1G12423, AT5G19890, AT1G02350,
AT3G19530, TRFL6, ABCC7, bHLH11, HA1, AT5G08139, AT1G10590, BRG3, AT1G65090, AT5G67290, AT1G67590, ARF3, SUC2, AT3G43280, AT1G66553, AT5G45475, AT5G49152, AT3G19184, STY2, AT5G50361, AT5G50120, IQD28, AT1G30814, MNP, MEE59,
AT5G22580, AT5G36293, WRKY51, AT3G59110, UMAMIT24, SMU2, AT5G05350, AT3G57880, AT1G71530, AT2G32470, ALS3, AT3G19330, AT1G29310, MIR396b, AT2G17970, CLL2, DREB2C, AT3G54802, HB28, NAC090, AT1G67310, AT2G38160, AT2G05786, AT5G28526, AT1G24480,
AT5G44630, AT2G35605, AT1G74088, AT3G13510, AT2G25625, AT1G67170, AT4G32480, STP2, AT1G37080, ALMT1, EDA31, AT3G30814, HL, AT4G28811, AT1G32890, JAZ3, AT5G43310, AT4G22180, AT5G64430, AT2G17500, AT1G47980, AT5G56410, MYB10, AT4G14020, LBD14,
SMO2-1, AT2G17920, AT2G31130, GCN2, NAC025, ABCB21, AT1G64500, PHYB, AT3G14060, AT1G49610, AT3G23570, AT1G74860, AT3G20360, CBL1, AT3G13130, RHS6, DAA1, SUT4, AT2G39851, OFP15, FER1, AT5G01320, RING, RSZ22, AGB1,
MUG4, NAC014, AT4G39680, AT1G61420, AT5G08110, SHOT1, AT5G57785, AT1G07270, AT1G20670, AT4G28564, ICK1, NF-YB3, AT1G27330, GLDP1, AT4G09500, GLK2, PSKR2, AT1G19860, AT2G42560, AGL17, ALD1, AT1G70270, AT2G35220, AT5G17233, AT5G28500,
ELIP1, AT1G32385, AT2G37240, AT1G05370, bZIP75, AT2G47670, AT3G24390, AT4G14165, AT4G00840, STE1, SESA5, PSB29, AT4G34180, AT4G03340, AT4G11910, AT5G25430, AT1G61150, AT4G36032, PIN4, AT5G61970, TRM25, AT4G33620, AT5G43520, PUB18, AT3G11420,
AT3G07350, HEMD, SKIP16, CIPK5, BAM7, NGA4, AT2G46308, DFR, AT2G17360, AT3G27970, AT2G32360, TIFY10B, AT3G04930, LEA18, AT3G05510, AT1G68872, AT2G26200, KAT2, AT5G40382, LBD11, EDA12, AT4G24100, AT1G61065, ICS2, HB-7,
MAP70-2, CP1, CDPK9, AT5G55180, TTG2, AT2G40435, AT5G11550, NDF5, AT1G06923, AT1G11145, NAC049, AT3G62820, AT5G57391, AT2G02870, AT3G08810, AT1G26410, FDM4, AT2G28780, AT1G61190, AT1G20890, AT3G14490, AT5G27900, NYE1, TT10, AT1G10380,
CGR3, AT5G65207, AT3G11770, AT1G55980, AT3G51940, CYP89A7, COL5, AT3G07760, AT5G57730, AT4G01150, AT2G20625, AT5G60940, AT5G13770, SWEET13, ABCB23, AT1G07128, AT5G38400, AT2G14700, PP2A-2, AT4G12100, AT2G17860, NRT1.7, AT5G20860, POR C, DET2,
GH9B8, AT1G23120, GPAT7, AT1G11850, AGL21, AT5G42960, SD3, AT1G52855, AT1G79070, AT2G02835, HVA22D, CYP86A8, CCA1, AT2G45600, PTAC13, PAO1, AT3G24640, AT3G15909, AT1G18360, EXPA24, NCED2, AT3G22550, MAC3B, SIP4, AT3G13403,
AT4G12980, AT5G56790, AT1G80800, RAB28, NAC001, LYM2, AT5G61997, UGT73C6, LpxA, AT3G06280, ROT4, RGXT2, AT3G26130, AT3G17340, RKF3, LOG3, WRKY28, MURE, AT1G05290, AT5G05480, AT1G74840, AT3G33009, J8, AT2G46360, SVR7,
AT4G29103, PSBO2, CSLD5, WAVH2, LBD10, AT5G53048, PAKRP1, AT4G21437, KUP5, HB33, AT2G41160, RSR4, AT1G24657, CID9, AT4G20000, ATMAK3, AT3G56810, AT3G61610, AT5G23930, AT1G28395, BGAL14, AT1G12570, AT1G65050, FBH3, AT4G37240,
AT1G15330, RAP2.7, AT1G02405, AT1G66180, CHR4, AT4G36860, AT1G61480, KEA4, AT3G15357, AT5G20740, AT4G35170, CA1, AT4G30410, MES1, AT1G35375, SULTR1;1, AT4G12680, NUDT21, ARF6, EC1.1, AT5G01070, AT4G22120, SMO2-2, ABCB6, ILL6,
AT1G27640, PSK5, CDF2, CSP3, RPN10, AT4G34920, AT4G14470, TLL1, J11, AT1G77800, NTT, YLS5, MIR319b, HB-12, RTFL14, AT5G11700, AT1G02575, FTSH8, AT1G48440, NIR1, CESA1, AT3G20155, BBX12, AT3G32040, AT4G36850,
LFY, AT4G16770, VIM3, AT5G22340, AT1G75710, AT5G63180, smB, SRS7, SCI1, AT4G12160, KCO2, PHS1, AT2G32970, AT1G28007, CSLG3, SPS3F, YSL6, AT5G37910, AT4G20820, AT5G47050, PLAT3, GT2, AT3G42553, PMR5, NGA2,
APC3, UVI4, AT5G53135, AT2G21920, AT5G14880, AT3G07250, GATA10, PRR5, AT1G56210, AT1G11920, RTFL8, BEE1, AT2G20330, AT3G15534, AT1G34020, AT5G35780, AT5G53570, AT1G31772, AT5G48610, FLP1, AT1G10865, AT3G03610, CYCD1;1, AT2G05030, MIR861,
AT5G51740, AT3G30300, RA-5, FRO2, AT4G18540, AT2G39210, AT2G23120, AT4G31115, CYP715A1, EMB1303, AT1G75880, AT4G24710, AT2G28790, AT5G10740, TAAC, AT2G21780, RPS5B, AT4G22505, BLH5, ERF15, MYB99, BRU6, AT5G55855, ELO3, AT3G42160,
PHR1, MIRO1, AT4G40011, GATA12, BIG, GLT1, AT5G54585, SDE3, AT4G15470, CLS, IAA2, AT3G09375, UGT85A7, HMGB4, PYE, AT5G03660, MAPKKK17, AT1G49570, AT2G28080, HB24, LOX4, ERD10, AT1G11470, SBPASE, ArRABA1h,
ABCG18, AT1G15320, AT5G46170, AT1G27200, AT3G57830, AT1G49870, TTL2, PUB19, ATI2, AT4G07408, VIK, AT5G23350, AT3G52030, AT1G72590, AT3G19030, MYC2, AT1G02990, AT3G59200, BGLU18, AT3G52980, AT3G45095, AT2G34810, AT4G16650, MYB96, TET4,
AT3G02390, AT1G53540, VAMP712, AT3G51470, SBE2.2, NF-YB13, AT1G19830, AT3G55720, AT5G57270, AT2G07360, AT3G30380, AT2G46420, AT4G12700, PAP19, AT1G71520, OPS, HAM3, PRA1.A2, FLA18, AT1G25510, NDL2, AT2G17080, HAG1, STY46, AT3G15220,
SPPL4, AT1G09483, MCT2, PUMP1, AT5G41900, AT1G35290, PUB24, AT5G50900, ZFP7, TPS2, U1A, AT5G28635, SWI1, AT5G42635, MEE15, LCR44, UMAMIT22, MEE3, AT5G35631, IQD22, AT5G64710, AT1G29830, AT5G60560, SOS5, AT3G62260,
TCP4, AT5G51812, AT5G61630, PAA1, TPR7, AT3G29110, ARA12, AT2G14840, AT4G01925, IAA14, BBX14, AT5G18610, AT5G41800, AT5G26680, AT4G37510, U2B'', PAR1, AT4G39760, AT1G48405, AT1G14970, MKK9, FUT3, CSLA11, AT5G52530, AT4G33920,
AT1G16022, AT1G76920, PGSIP5, CNGC15, AT1G12160, GA2OX4, TUB7, AT1G67850, MSH3, AT2G47210, DWF4, AT3G43270, RCA, AT5G08695, HDG11, AT2G26511, AT2G03700, WRKY7, TSPO, AT3G20890, PMEI5, PAP3, AT1G06990, AT4G04990, AT3G18779,
AT1G59740, AT5G52420, AT5G03858, AT5G01300, FBA2, BOA, AT1G79300, ASG2, AT1G77500, AT3G05460, AT5G24830, MIR866, AT2G40050, AT3G19274, AT5G21970, AT3G52955, AT5G28469, RXW8, AT5G16010, CYP702A3, ARPC3, TS1, PI4K GAMMA 1, ABCF2, AT3G48900,
AT5G04980, CYP81F4, AT1G33290, KEA3, AT2G34186, AT4G38060, AT4G34480, SHY2, AT1G64490, AT3G54940, AT4G02480, CXXS1, AT2G44390, PAA2, AT1G50040, XTH32, UBC10, MYB7, AT5G09560, ROC5, RBL3, AT1G22460, EXL2, AT4G18250, AT5G18450,
RTFL18, MGP2, AT1G60460, PSBQA, AT1G75460, LAC17, MBD11, OCT2, AT5G63380, AT4G28088, LTP3, AT1G09750, AT4G25740, AT5G55380, AT5G52055, LHCB3, CYP81D6, CNX3, AT4G13400, CYP705A23, AT3G48510, EXPB3, TBL37, AT1G02070, AT1G07080,
AT3G57400, AT3G53370, AT1G19660, AT3G25716, APTX, TCP14, AT3G09750, AT2G33705, AT1G75590, UBP13, AT5G23650, AT1G19930, EDA8, AT5G07810, AT1G15680, AS2, PGR5, AT2G27940, UBP14, AT2G24545, HAM2, MYB45, ORTHL, GolS10, AT3G43590,
PSY1, PDF2.1, AGP9, AT5G45280, ABCC3, LBD42, AT1G54870, CEL3, KRP6, DME, AT4G12130, AGT3, AT1G61090, ATG8G, VRN5, AT1G48360, AT5G64250, AT5G15950, AT5G10070, WNK6, LPR2, BS1, AT3G62380, TBL34, AT3G12900,
AT2G24160, APY1, AT2G21440, SEC, SYN3, TPS1, AT1G08110, AT3G21100, AT4G22290, AT5G45990, AT3G61185, EXPA9, Cpn60beta3, AT1G01300, PHI-1, MPL1, CBF2, AT5G28300, AT2G40910, MTACP-1, AT1G13240, HBT, AT1G21800, AT5G12043, ELF5A-3,
UMAMIT8, TH1, AT3G15518, AT5G06570, CYP707A3, AT5G51930, KLCR2, M10, AT4G17440, SDR5, AT2G15020, AT2G43890, HB26, AT1G53790, AT4G29090, MYB53, ACA4, PRIN2, AT5G01390, AT5G49320, AT1G69480, MIR164a, AT1G01500, AT5G47730, AT5G21940,
PTAC2, AT2G44660, PTL, AT2G22340, BARD1, AT1G52710, NdhU, NAS2, PYL2, AT4G01505, FAR1, AT4G20450, AT2G06280, AT1G72490, PUB26, MYB2, AT1G47300, MAF4, AT1G54095, AGL38, WPP2, MYB114, REV3, AT5G18320, AT3G13370,
AT3G14360, BMY3, AT3G10020, AT1G22180, SAMDC, GAMMA-VPE, AT4G18820, HIPP25, AT4G07945, GR1, ALMT12, AT5G01380, MYBR1, ARLA1C, AT5G51950, AT5G17040, UMAMIT31, AT4G17000, AT2G20724, AT2G27500, AT5G39560, THH1, AT5G65340, SZF1, YUC2,
AT2G28270, CYS2, AT3G25640, PME38, HA3, AT5G38680, NG1, AT5G44590, AT2G43500, AT3G09500, VIM2, UCP2, TRM11, PIMT2, SHN2, At17.1, CYP78A10, AT1G19115, AT2G44130, DMR6, AT3G22560, NPX1, PUB29, BR6OX2, AT1G14780,
AT2G28490, AT3G27680, AT3G60540, AT2G27410, UMAMIT23, KINESIN-12B, AT5G49560, AT3G01311, AT2G25460, MYB0, IBR1, SYP61, QUA3, CLE26, AT5G57670, AT2G41800, AT5G09620, AT1G48580, AT4G35070, AT5G50335, AT5G37340, AT3G11490, AT3G57890, LIP1, AT4G22980,
AT2G32020, AT3G03590, AT3G45230, AT3G27110, AT5G40790, WIN2, LBD18, CSTF77, DGL, PTAC4, PWD, AT1G05835, AT4G01671, GH9C2, AT2G23060, AT2G29605, CMT2, ASG1, AT1G53180, TBL42, AT3G58193, AT2G20080, AT1G73170, AT5G66330, AT5G23250,
WRKY14, DPE2, AT5G44720, AT2G27340, AT3G02480, AT5G50175, AT1G75388, TBP1, CIB1, AT5G53540, AT1G74680, AT3G04600, AT3G10460, AT4G35510, AT4G27510, LUP2, TAR1, AT3G49601, CHL, SAC8, AT2G47550, AT3G56220, PIP3, EDA9, AT1G12630,
AT1G63820, MMP, SDP1, SAG101, AT5G57625, HAT9, LEJ2, AT2G23680, WAG1, AT5G50100, AT1G63720, HEXO3, CAT6, SPI, AT1G20790, ACD1-LIKE, AT2G20690, LHCA2, AT1G75140, PAB1, AT3G01345, AT2G41150, AT4G15120, AT1G07590, AT3G49796,
RD22, AT5G16375, ERF2, AT4G06676, AT3G58180, PDCB4, NHX1, AT1G70020, AT3G30170, AT1G07795, PRS, AT1G42440, WRKY56, AT1G09520, AT3G08762, HSFA6B, AT3G63320, KCS10, MYB70, AT3G26750, HMT3, AT1G62520, AT4G24652, CO, AT4G36700,
AT2G16290, HCEF1, SAG20, ERF9, AT5G56100, AT1G68552, AT3G48070, AT3G61715, AT5G45580, EULS3, AT3G13880, AT5G22355, FBP, AT5G48140, AT3G15280, SARA1A, AAH, EXL4, AT1G74940, ZF1, AT3G28420, AT2G21310, ZW18, JAZ1, TT5,
GRI, AT4G16550, AT5G01250, ZIP4, BOP2, ABCI11, AT5G15670, AT1G68440, AT4G19500, AT2G14980, LOG7, Lhca6, AT2G45315, EXO70H4, SPS1F, AT2G44430, AT5G26600, EMB2083, BHLH101, AT5G18200, AT3G30510, SBT1.3, AT5G08505, AT3G15605, CRT1a,
NOL, EPC1, UGT78D1, PCK1, NTMC2T4, IBH1, AT3G24750, ATP-PRT2, HSFB3, ATB BETA, ACX4, AT2G37880, AT2G26695, ATL5, NAC083, AT5G01280, AT5G47180, AT4G15960, GATA5, AT4G13590, AT5G10920, AT5G16567, AT5G53220, AT5G47130, AT5G49680,
AT1G21440, AT2G43390, FD, SFH12, AT3G43654, PHS2, AT5G05530, AT1G48430, AT1G35830, AGL67, AT2G15440, JRG21, TPS7, AT1G70870, AT5G57820, AAE1, GLR3.4, TPPJ, AT2G29660, EMB2423, AT5G54150, IDD5, PDLP4, AT3G27809, AT5G06330,
AT5G59760, SAC9, AT5G56200, AT3G57820, TEL1, AT5G22890, CKX7, SSP, LCR16, SYP23, AT2G38070, AT2G42040, AT1G46696, EMB1144, AT1G64150, AT1G21590, AT4G17670, AT3G24929, AT3G56720, AT2G13542, AT3G07340, IDD11, LSM6B, LYK2, AT5G62130,
CYP705A28, AT1G69100, AT2G03960, AT3G54390, CYSA, AT2G44798, AT1G59950, VAG2, PMEPCRF, AT1G72790, AN, AT1G24310, AT2G36030, CIPK12, FAR7, CYP86A4, AT4G22320, AT3G61820, AT1G20823, AT1G67360, AT2G24700, AT2G39420, AT3G61400, TMN1, ENODL11,
AT1G27700, WAG2, AT3G15780, AT1G19530, AT5G66800, FEI1, AT4G39130, AT1G36980, AT5G01881, AT1G68490, AT5G61990, AT5G37070, BIM1, AT1G05710, SWEET16, AT2G16490, AT3G15310, AT4G01030, AT5G41420, AT4G25710, SIP1, AT5G13400, AT3G25950, AT3G43110, AT3G24130,
AT5G09240, UTR3, PnsB4, AT5G24880, GOX2, AT5G57370, CYP86A1, CSLD4, AT4G23103, NAI1, PERK9, AT5G53410, AT3G11580, ZAT6, AT5G03140, UBC18, APG12B, ENOC, PEX11B, ALDH3H1, RTFL15, AT5G40470, IAA1, UBC16, SPL,
AT5G08680, AT1G35516, SRS6, AT2G47540, RPAC43, RAP2.10, AT3G27400, NPC6, UGT72E2, AT5G40250, WIP3, AT3G13227, AT5G62890, AT1G62766, AT2G21300, AT4G06635, AT3G55780, BSK3, AT3G23085, AT1G79770, AT1G15770, AT5G25790, AT1G22910, AT1G23030, AT1G14580,
AT5G60680, AT3G10330, AT5G50360, NAC2, AT1G33350, GLX1, AT2G39860, AT5G45460, AT5G61530, ADK, VEL1, PEN1, AT3G18120, AT2G40460, AT4G02580, AT1G21680, RDR6, AT5G03837, DAG1, A/N-InvB, AT1G14390, PSBR, AT4G35850, PP2-A13, AT3G03626,
AT3G50380, MYB116, PATL2, EB1B, AT3G14250, AT1G69420, AT2G40004, AT4G11730, AT3G18620, ABCG16, AT3G50940, NAC102, AT4G17080, CAO, APC8, AT1G32970, HIPP21, MEE34, AT5G56530, CYP76C3, CAX3, P58IPK, AT1G47495, AT3G54360, UCN,
ABIL1, YSL7, UPL4, AT1G20270, AT3G60780, AT3G09480, TPS11, AT4G28240, AT2G43620, AT5G53910, APC1, AT4G24060, GBF1, AT3G51057, SIG4, PBRP, CYP79B3, AT3G02315, emb2410, NAC3, AT4G36945, AT3G59940, MYB108, AT3G12390, AT5G52050,
AT4G28830, CPK20, AT4G23420, AT3G18950, AT4G02090, AT4G33980, NDB3, KAT5, AT1G09480, AT3G54925, BGLU5, F8H, AT5G53820, IDL3, AT1G80620, VPS35A, AKN2, GAMT1, CBF4, AT3G19500, MYB3R-5, MPC, AT5G08090, AT1G80990, ZFP5,
AT1G17360, AT5G37790, HTB2, ATAF2, AT3G61827, AT5G55560, DTX1, AT5G50910, AT5G34500, MAKR1, PAP1, AT3G13180, CSY3, AT3G09570, HDG2, AT4G20220, INT1, PDS1, AT4G19360, AT1G17330, BGL2, ERF-1, AGP7, AT3G08840, AT3G01570,
PRE1, AT5G19315, RTFL16, ASG4, CLT1, RLP30, FEI2, AT5G65900, AT1G79510, AT2G06045, CIPK22, AT1G30340, AT4G12423, AT2G19790, AHL22, AT5G24210, AT5G15265, AT2G16240, XYL1, AT1G72020, RDM1, AT1G58235, LSH10, AT4G20730, AT1G33600,
AT1G71480, AT4G35690, OBP4, AGL26, AT1G35360, AT1G07175, AT5G06830, PDV1, AT5G64541, AT2G18110, AT5G28295, AT5G18755, PLL5, AT2G46787, BEH4, AT5G67460, AT1G52770, MYB111, AT1G68860, AT1G34160, SWEET6, AT3G24780, FUM2, RPT2, WRI4,
GSTU13, TPPG, AT3G62529, PERK3, AT4G32440, BUB3.1, bZIP19, AT1G15590, GA3OX2, DAR6, AT3G08920, AT2G19980, TSB2, AT3G26440, AT5G62420, P4H2, AT3G03280, OFP16, AT5G48130, GOS12, AT4G17453, AT3G03790, AT3G29771, AT3G21660, AT5G35777,
AT3G48810, AT1G76270, AT4G22870, AT3G11120, MKK10, AT1G58320, AT5G48657, AT2G18220, SPO11-2, ARA6, AT3G13770, TBL45, DIN11, DRP4B, AT5G53010, AT2G45220, AT5G64735, CRK34, AT3G27360, AT1G77932, AT5G11000, GAI, AT3G03845, AT1G28020, AT1G10410,
OLEO1, GASA2, AT5G17840, AT3G25060, SWEET8, RBOHD, GPAT6, PDK, NAC076, PUB4, AT5G65300, NHO1, AT5G55840, AT2G29020, AT4G02860, MSRB5, AT4G13370, AT4G32920, AT1G77100, EXPA2, AT3G04650, AT5G59990, AT5G05965, AT5G33406, AT2G03470,
AT5G66810, AT5G10950, PP2-A11, AT1G47530, AT3G30405, AT1G71870, AT3G10260, AT5G38975, AT2G30930, PIP5K2, scpl38, AT5G12280, AT5G45905, AT1G65120, APS1, NAC103, PLS, KNU, AT3G03670, G2484-1, AT3G58640, AT3G03890, GDI, AT1G77093, HB-2,
PEPR2, COBL10, AT4G14260, AT4G39110, AT5G13100, AT3G60690, SDP6, HLS1, AT1G65500, AT1G14730, AT5G14350, TCP12, AT2G09800, AT3G48550, AT4G26770, AT4G16155, AT5G21100, PRB1, dNK, AT1G02670, AT1G70780, MUR3, AT3G55410, GPX6, AT1G46554,
ATH13, AT4G15475, AT1G75510, AT5G38037, AT5G50860, SDN2, AT1G80540, AT4G08151, SPT16, AT5G18180, GSTF3, AT4G24760, CLE12, RPT1A, PDLP7, AT4G18690, AHG1, CID7, CESA10, PIF7, AT1G15190, ALA2, PSF2, AT1G72820, BAM2,
FAH1, SOB3, CYCP3;2, AT4G18950, LEP, AT2G47150, ABCC4, AT1G77885, HYR1, LIG6, PI4K GAMMA 4, AT4G01883, PRA8, AHL19, NAC053, cycp3;1, CRF4, AT5G65130, AT1G08610, AT3G51238, MYB52, MIR417, FDM2, AT4G27270, MEMB11,
AT4G18810, AT1G18950, AT3G15251, BTS, SK2, AT1G78410, ROP1, AT2G19755, AT1G22230, AT3G17580, SKIP2, SAG12, AT5G18550, AT3G12010, AT2G34700, AT5G12980, AT1G17600, EIR1, CHX17, AT1G72250, AT1G66450, AT3G08630, AT1G62863, PAO2, NDPK1,
AT1G70550, AT1G29290, SAL1, AT5G17725, BOP1, AT1G26761, AT3G42836, AT1G04985, AHL18, SAF1, AT5G53380, AT1G78170, KAN2, GulLO6, AT4G12220, ftsh3, AT4G37420, SRS4, COR15B, AT2G45720, AT5G55135, MAM1, EXO70H5, AT2G13469, AT2G16540,
AT5G18250, AT1G28390, AT1G13130, LBD13, AT4G17350, SEX1, AT5G67020, AT1G43070, AT5G17740, LCR19, ABCC2, LON2, AT5G40860, GLP5, AT2G40580, AT3G13190, FLR1, AT5G24230, AT3G20720, AT5G35760, AOX1A, PKR2, AT5G28470, AT5G53940, RIP2,
AT4G13600, AT1G21975, EXPB1, AT3G14340, PP2CA, CDL1, MYB55, AT3G25510, SHN1, AT5G19810, AT4G30350, AT2G43795, AT5G23390, AT3G58510, AT1G33450, HHP2, AT2G20515, GRP2B, AT1G16220, AT2G07620, ddf2, AT4G32020, AT3G22870, AT1G50140, ADS2,
AT5G44417, AT3G29970, AT1G64270, TKI1, THM1, AT1G61620, MYB36, AT2G03540, TRP1, AT3G04000, MEE31, AT1G33612, AT3G50800, AT5G24760, WRKY57, AT4G19950, MLP329, RHA3B, AT1G02960, AT5G24600, AT5G46820, UVH1, AVA-P4, AT1G68810, AT2G14661,
CDF3, SYN2, AT3G20340, scpl26, PAO3, AT4G36980, AT2G07070, TAS3, AtMT4a, AT4G25433, AT2G22426, AT5G14500, MIR164b, AT1G70280, UGT87A2, GATL6, AT3G53830, AT5G38960, TUA4, PRXR1, RHA1A, IRX14, SULTR3;1, PUP11, ELP6,
AT4G03420, GRF4, IP5PII, DYL1, PDIL1-3, GT72B1, scpl46, AT2G12195, HB16, AT1G47655, CHX20, ATB' ALPHA, MAPKKK19, AT3G56580, ABCD1, AT5G53270, RRTF1, SHH1, BAG1, CSA1, AT1G15030, AT1G23070, AT1G73600, GATA9, AT1G05170,
NAC047, AT2G38000, AT5G22490, AT1G73210, RR22, AT1G73920, AT1G48095, AT1G66220, A/N-InvC, AT1G21475, AP3, AT5G43260, CBF1, RABA1i, AT5G64110, AT5G48550, FOA1, AT2G17490, AT2G24360, AT2G19140, AT3G14240, AT1G32710, AT3G15940, MIF3, PYL6,
MEE62, AT3G10720, AT4G23432, AT3G09550, AT4G02465, AT3G14880, HLL, AT4G35120, KPL, BUD2, LCR60, WIN1, AT1G64385, AT2G22805, MIR858a, AT5G64880, DVL21, AT1G18120, AT1G12130, bZIP3, BTI2, AT1G62270, LCR68, PSAE-2, RALFL33,
MC9, LSH3, MT2B, CHR38, NMT2, BLH1, FER4, AT1G22320, ABCG38, AT4G16540, CYP722A1, TAF14, AT5G20970, PHL1, AT4G03437, AT3G51760, AT4G35110, AT3G01513, AT5G21960, AT1G26270, MIR156c, EMB3135, BLH2, AT2G36320, AT3G62970,
NAC048, AT4G22560, LHCA4, AT1G77280, PSB27, FDM1, AT1G79100, LBD38, AT3G28216, AT1G19900, LTP4, AT3G58520, TIM17-3, SWN, AT3G48450, CYP721A1, AT5G40040, AT3G16350, AT5G20670, AT1G12250, AT1G54923, AT5G58930, AT4G30490, AGL36, AT5G03320,
AT1G42420, AT4G25980, AT5G10190, AT2G38390, VSR1, BXL2, AT5G44730, AT5G20190, DPA4, AT1G03180, AT1G69610, AT4G03745, MBD9, SAP, AT5G57710, AT3G31023, AT1G22570, AT5G38096, TLP-3, AT5G24155, EPF2, AT3G12180, AT3G57990, pPLAIIIbeta, AT1G80120,
AT3G60520, UGT85A3, PRXCA, AT1G26240, AT5G49435, AT2G22760, AT5G40810, AT2G42150, AT3G27450, AT5G04250, ASY3, AT5G50940, AT5G55290, AT1G53163, BRL3, AT1G76940, AT1G09500, RAD5, EIF4G, AT4G19380, AT1G27671, AT2G18560, AT1G21050, AT5G05220, AT3G57620,
AT5G23340, TRM22, FAB1A, AT1G15165, AT1G69550, AT1G59860, AT3G05130, YUC5, AT4G32580, AT3G06868, AT1G53100, FMO GS-OX1, AT2G45590, AIB, OLEO3, MSRB4, FRA3, AT3G55640, AT5G21050, AT3G52055, AT1G10530, AT1G62030, AT3G60410, MYB74, AT4G03090,
AT2G02880, XDH2, AT5G10504, AT3G54500, PIL2, AT5G42440, AT4G20310, AT4G25235, MYB12, ERCC1, FAD6, AT4G32924, PAD3, CCD7, RABG1, AT1G80831, AT5G41450, TRM9, AT3G61690, AT5G40630, AT4G16500, MIR405a, AT5G03610, AT5G26286, AT5G35525,
AT2G01410, AT2G33620, AT3G60200, AT5G04310, NIK2, AT5G41130, AT3G11510, NFU1, AT3G55240, KIN2, AT4G28140, GRF9, AT1G51210, AT1G67900, AFP1, HSD5, AT5G03890, GGT1, AT5G13140, ERF12, MPK9, EPF1, AT2G37800, BZIP28, AT4G25410,
AT1G79080, AT4G03965, AT3G45310, AT3G44160, AT3G62988, CRF1, AT1G52565, RAP2.6, PR-1-LIKE, RHA2A, AT1G23000, AT3G60966, ATX2, AT4G11911, AT5G63700, AT1G67870, ATCSLA15, TRM33, CRA1, AT1G28540, RLP35, AT3G17130, AT4G35785, AT1G67865, GLR2.4,
AT1G49490, AT5G14700, YUC10, AT1G66475, AT5G04920, PEPR1, AT4G10940, AT4G01515, DND1, TPPI, GATL7, PRP1, AT2G44970, AT4G37895, AT2G43120, SGR9, FEZ, CER10, AT1G77940, AT5G53486, PPC3, AT4G07460, MYB3, AT5G11420, AT3G62160,
AT1G59453, SHS1, AT2G23400, SWEET11, AT5G02330, TRZ1, AT1G75170, AT2G43140, AT4G09432, WIP1, AT1G27990, AT3G60730, BHLH92, AT1G50575, AT3G12340, AT1G78030, AT2G23110, AFP3, LACS8, MGD2, AT5G19070, CPK22, HIK, AT2G36090, AT2G33000,
SGT, HSL2, WRKY38, FMO GS-OX3, AT4G10050, MYB112, AT5G11620, AT3G57540, AT4G21300, MYB77, AT1G10090, PLP6, AT1G30475, CIPK15, AT5G10770, AT2G42970, PIL5, AT4G30040, CNGC4, HXK1, NADK2, AT2G38240, AT4G11810, XTH4, AT4G38700,
MIR447c, PERK10, AT3G05670, AT5G55670, RPL23AA, KAN3, AT3G24840, AT1G64140, CRF3, AT5G55893, AT2G27389, AT4G24480, AT2G31240, AT5G63168, AT5G10760, AT1G14020, AT5G61510, AT1G03700, AT3G08990, AT3G11620, AT1G72175, AT4G10480, SNF7.1, AT4G00530, AT1G07985,
SMT2, SPDS1, AT1G65900, AT1G35370, AT4G21605, SBTI1.1, PRA1.G2, SRG3, AT5G56380, CYP94C1, AT4G35295, CLE13, AT1G12990, AT5G37381, AT4G12270, MIR850, AT4G16660, LCR76, AKR4C8, AT4G30470, AT1G76610, AT1G47610, NP3, AT3G19740, SIP3,
MAP65-5, AT2G17600, AT3G05160, AT5G39473, XIA, AT5G07310, AT3G60760, AT2G15320, AT1G74510, AT1G61260, BBX9, AT3G46380, AT2G46930, AT3G51440, ABCG25, VTI1B, AT4G11216, AT5G56040, AT2G06840, AT5G47000, AAE11, ABCB22, VND7, ELI3-2, AT1G29120,
AT2G31010, AT5G65040, NDB4, AT2G40860, AT5G06980, UNE15, AT3G59170, AT2G22335, MYB85, AT5G60000, ESE3, AT1G49450, WRKY42, CLPB3, AT4G14900, MGP, AT2G36810, AT1G14330, AT5G13260, AT3G14172, ZFN2, ARR3, AT1G26771, bZIP44, AT3G09620,
XTH28, LBD31, AT4G35200, AT5G43150, AT3G44230, AT1G70250, AT1G27050, CSP41A, AT5G14440, AT2G16360, AT3G61290, AT1G76911, AT5G49870, AT2G29500, MYB56, AT5G66053, EMB3113, AT2G41270, AT1G70220, AT5G49130, PLC1, AT2G03505, AT3G09915, AT2G46780, SOS1,
AT3G60680, AT1G06420, JLO, MYB27, EXO70F1, 3BETAHSD/D2, AT2G43480, AGL97, AT1G14950, RR20, AT5G28620

Transcription factor: BEH2 (AT4G36780)
